# MSL complex

Organism: Canis lupus familiaris
Source: Gene Ontology annotations
Aspect: cellular component
Evidence codes: IBA biological aspect of ancestor; IEA electronic annotation

A histone acetyltransferase complex that catalyzes the acetylation of a histone H4 lysine residue at position 16. In human, it contains the catalytic subunit MOF, and MSL1, MSL2 and MSL3.

Genes annotated directly (4):
- KAT8 (lysine acetyltransferase 8): part of, IBA; IEA
- MSL1 (MSL complex subunit 1): part of, IEA
- MSL2 (MSL complex subunit 2): part of, IEA; IBA
- MSL3 (MSL complex subunit 3): part of, IEA

Identifier: GO:0072487
Parent terms: is a H4 histone acetyltransferase complex
